Organism: Homo sapiens
Source: Harmonizome dataset Biocarta Pathways
Set type: pathway
Association: protein-pathway associations from curated pathways
Measurement: association by literature curation

Genes (7):
FOS, CD36, JUN, CASP3, FYN, GZMA, MAPK14

Set: tsp-1 induced apoptosis in microvascular endothelial cell
Link: http://cgap.nci.nih.gov/Pathways/BioCarta/h_tsp1Pathway
